Ac/N-end rule pathway
Saccharomyces cerevisiae, YeastCyc, ConsensusPathDB

Genes (11):
ARD1, MAK10, MAK3, MAK31, MAP1, MAP2, MDM20, NAT1, NAT2, NAT3, NAT5
